Disease: 3-hydroxy-3-methylglutaryl-CoA lyase deficiency
Species: Homo sapiens
Database: Rat Genome Database disease ontology annotations
Description: An amino acid metabolic disorder characterized by metabolic acidosis without ketonuria, hypoglycemia, and a characteristic pattern of elevated urinary organic acid metabolites, including 3-hydroxy-3-methylglutaric, 3-methylglutaric, and 3-hydroxyisovaleric acids that has material basis in homozygous or compound heterozygous mutation in the HMGCL gene on chromosome 1p36.11.
Identifier: DOID:0070541
Synonyms: 3-hydroxy 3-methyl glutaric aciduria; 3-hydroxy-3-methylglutaric aciduria; 3-hydroxy-3-methylglutaryl-coenzyme A lyase deficiency; 3-hydroxyl 3-methyl glutaric aciduria; deficiency of hydroxymethylglutaryl-CoA lyase; HMGCLD
Parent terms: is a autosomal recessive disease; is a amino acid metabolic disorder
Evidence codes: EXP inferred from experiment; IAGP association of genotype and phenotype

Genes annotated directly (1):
- HMGCL (3-hydroxy-3-methylglutaryl-CoA lyase): EXP from CTD; IAGP from ClinVar; IAGP from OMIM; 20 more
